# Anemia, Macrocytic

Organism: Homo sapiens
Source: Harmonizome dataset CTD Gene-Disease Associations
Set type: disease
Association: gene-disease associations by manual literature curation
Measurement: association by literature curation

Genes (199):
CDKN1A, SLC3A2, CCND3, CCND2, BCL2L1, GSTP1, CDKN1B, ALB, CDKN1C, PCNA, IL6, TP53, CAT, DDIT3, TNF, TYMP, ID2, FOS, ASS1, GADD45A, SLC22A7, DCN, FNDC3B, KLF4, G0S2,
ERCC1, ILF3, CEBPB, ODC1, CCND1, PIWIL2, MXI1, CCNC, CCNA2, IFNG, BCL2, S100A8, IFITM1, SLC30A9, CCL2, PTCH1, SLC25A4, AHNAK, CASP3, COL6A3, TRIB3, MAPK1, CPT1A, LEF1, LAMC2,
CD44, SLC1A5, DNAJA3, MTHFD2, COL1A2, ELOA, SLC25A12, AQP9, IDH3G, CD83, NOS2, TOP1, WNT10A, MAGED1, FAS, ARF3, TK2, HSPA8, CDKN2C, MARS1, CUL4A, COX7A2, SRSF11, TIAL1, UQCRB,
FADS2, SFXN4, GALNT3, ALDH1A1, OPA1, MMP2, BCL11A, RBM14, ATF2, MDM2, MPZL1, TAF9B, NAMPT, FASN, MGAT2, CDH1, HSPA1A, GSTA1, ADAMTS9, CTBP2, GPX4, IFI6, PRDM1, LGR4, PARD3,
IL1B, HMGB1, DAP3, HSD3B1, ACTA2, CCNE2, SLC16A1, COX6C, YARS1, COX6A1, RARRES2, RRBP1, DHFR, GCLM, MAPK3, ATP5F1D, ATF3, TCF7L2, FNBP1, PLA2G4A, RIPK2, SOAT1, ST13, GPX1, ABCC1,
RARA, UQCRC1, CARS1, APEX1, CLCN3, ABCB1, NEDD4, APOB, CCNG1, ASNS, HPRT1, NIBAN1, EMP3, NFE2L2, HYOU1, ZBTB20, TIMP1, AFP, IRF9, PIGA, HDAC2, RAMP1, GPX3, IL1RN, HSPA1B,
RRM2B, ME1, CYP2B6, HMOX1, PAFAH1B1, IER5, ABCF3, PLSCR1, BTG3, CSNK1A1, TBXAS1, SLC16A6, RBBP4, BAX, NFKBIA, NINJ1, GUCY1B1, CTSB, TGFB1, PROCR, BTG2, MGMT, CHEK1, XPC, WARS1,
IGF2R, CD63, ACTB, COL1A1, PEBP1, VCAM1, SLC35A4, SMOX, GALC, IGF1R, TIMP2, ADD3, POSTN, MMP3, SLC6A8, SLC35B4, SLC1A4, IFNGR1, TNNI3, TSPAN14, NR2F2, NUCLEOLIN, CRAT, NR5A2

Link: http://ctdbase.org/detail.go?type=disease&acc=MESH:D000748
